Gene list: PMC6420765-12864 2019 5550 MOESM5 ESM.xlsx-D9 Vs D15-FDR 0 05 logFC 2 RPKM 1 CENPX
Species: Homo sapiens
Database: Enrichr library Rummagene transcription factors
Study: PMC6420765
Set type: gene sets mined from supplementary tables of open-access papers
Resource: https://rummagene.com/

Genes (43):
AHSG, ANKRD37, APOC3, AQP5, ASGR2, CD9, CHPT1, COPZ2, CRYAB, FABP3, FAM162A, FXYD1, G0S2, GPI, GYG1, H1-2, H2AC4, H2AC8, H2BC5, HAAO, IFITM1, IFITM3, IGF2, INSL3, KDELR2,
LDHA, MASP1, MLF1, NHLRC1, NMB, NUDT21, OPTN, PLN, PLP2, PPP1R1A, RAB3A, RRAS, S100A14, SCT, SELENOK, TM4SF1, TPPP3, VGLL1
